GO0005770 late endosome
Homo sapiens, miEAA, miRWalk GO mature

microRNAs (99):
hsa-let-7b-5p, hsa-let-7c-3p, hsa-let-7d-5p, hsa-let-7e, hsa-let-7e-5p, hsa-miR-1-3p, hsa-miR-101-3p, hsa-miR-103a-3p, hsa-miR-106b-5p, hsa-miR-10a-5p, hsa-miR-122-5p, hsa-miR-1226-3p, hsa-miR-1227-3p, hsa-miR-124-3p, hsa-miR-125b-5p, hsa-miR-128-3p, hsa-miR-1301-3p, hsa-miR-1303, hsa-miR-130a-3p, hsa-miR-130b-3p, hsa-miR-132-3p, hsa-miR-133a-3p, hsa-miR-140-3p, hsa-miR-146a-5p, hsa-miR-148a-3p,
hsa-miR-148b-3p, hsa-miR-149-5p, hsa-miR-151a-5p, hsa-miR-155-5p, hsa-miR-15a-5p, hsa-miR-15b-5p, hsa-miR-16-5p, hsa-miR-17-5p, hsa-miR-181a-5p, hsa-miR-185-5p, hsa-miR-18a-3p, hsa-miR-192-5p, hsa-miR-193b-3p, hsa-miR-196a-5p, hsa-miR-199a-3p, hsa-miR-19a-3p, hsa-miR-19b-3p, hsa-miR-205-5p, hsa-miR-20a-5p, hsa-miR-21-5p, hsa-miR-215-5p, hsa-miR-218-5p, hsa-miR-222-3p, hsa-miR-23b-3p, hsa-miR-24-3p,
hsa-miR-26a-5p, hsa-miR-26b-3p, hsa-miR-26b-5p, hsa-miR-27a-3p, hsa-miR-27b-3p, hsa-miR-28-5p, hsa-miR-30a-5p, hsa-miR-30c-5p, hsa-miR-32-5p, hsa-miR-320a-3p, hsa-miR-320b, hsa-miR-324-3p, hsa-miR-324-5p, hsa-miR-330-3p, hsa-miR-331-3p, hsa-miR-335-5p, hsa-miR-33a-5p, hsa-miR-340-5p, hsa-miR-34a-5p, hsa-miR-373-3p, hsa-miR-374b-5p, hsa-miR-378a-3p, hsa-miR-378a-5p, hsa-miR-421, hsa-miR-423-3p,
hsa-miR-423-5p, hsa-miR-424-5p, hsa-miR-451a, hsa-miR-483-5p, hsa-miR-484, hsa-miR-497-5p, hsa-miR-503-5p, hsa-miR-548b-3p, hsa-miR-615-3p, hsa-miR-616-5p, hsa-miR-642a-5p, hsa-miR-7-5p, hsa-miR-744-5p, hsa-miR-766-3p, hsa-miR-769-5p, hsa-miR-877-3p, hsa-miR-877-5p, hsa-miR-9-5p, hsa-miR-92a-3p, hsa-miR-92b-3p, hsa-miR-93-3p, hsa-miR-93-5p, hsa-miR-96-5p, hsa-miR-98-5p
